# gamma-aminobutyric acid receptor clustering

Organism: Gallus gallus
Source: Gene Ontology annotations
Aspect: biological process
Evidence codes: IBA biological aspect of ancestor; IEA electronic annotation; ISS sequence or structural similarity

The receptor clustering process in which gamma-aminobutyric acid (GABA) receptors are localized to distinct domains in the cell membrane.

Genes annotated directly (2):
- LHFPL4 (LHFPL tetraspan subfamily member 4): involved in, IBA; IEA
- GPHN (gephyrin): involved in, IBA; IEA; ISS

Identifier: GO:0097112
Synonyms: GABA receptor clustering
Parent terms: is a neurotransmitter-gated ion channel clustering; part of postsynaptic membrane organization
